Organism: Macaca mulatta
Source: Gene Ontology annotations
Aspect: biological process
Further genes annotated only to more specific terms: 600
Evidence codes: IBA biological aspect of ancestor; IEA electronic annotation; ISS sequence or structural similarity

Genes annotated directly (1):
- RCC2 (regulator of chromosome condensation 2): involved in, IEA; ISS

Genes annotated directly: involved in, IEA (43):
- TTBK2 (tau tubulin kinase 2)
- TBCCD1 (TBCC domain containing 1)
- MINK1 (misshapen like kinase 1)
- LAMA3 (laminin subunit alpha 3)
- TEK (TEK receptor tyrosine kinase)
- SRCIN1 (SRC kinase signaling inhibitor 1)
- BEX4 (brain expressed X-linked 4)
- AKT1 (AKT serine/threonine kinase 1)
- LDB1 (LIM domain binding 1)
- ROCK1 (Rho associated coiled-coil containing protein kinase 1)
- LMNA (lamin A/C)
- CXCR4 (C-X-C motif chemokine receptor 4)
- NEXN (nexilin F-actin binding protein)
- ITGB1 (integrin subunit beta 1)
- LAMA2 (laminin subunit alpha 2)
- MEAK7 (MTOR associated protein, eak-7 homolog)
- ERBB4 (erb-b2 receptor tyrosine kinase 4)
- RHOA (ras homolog family member A)
- FRMD5 (FERM domain containing 5)
- CAMSAP3 (calmodulin regulated spectrin associated protein family member 3)
- TMIGD1 (transmembrane and immunoglobulin domain containing 1)
- HACE1 (HECT domain and ankyrin repeat containing E3 ubiquitin protein ligase 1)
- AIFM3 (apoptosis inducing factor mitochondria associated 3)
- SRGAP2 (SLIT-ROBO Rho GTPase activating protein 2)
- KIF2A (kinesin family member 2A)
- FLNA (filamin A)
- MGAT3 (beta-1,4-mannosyl-glycoprotein 4-beta-N-acetylglucosaminyltransferase)
- SPATA13 (spermatogenesis associated 13)
- PLEKHG3 (pleckstrin homology and RhoGEF domain containing G3)
- CRKL (CRK like proto-oncogene, adaptor protein)
- ADGRG3 (adhesion G protein-coupled receptor G3)
- THY1
- ENPP2 (ectonucleotide pyrophosphatase/phosphodiesterase 2)
- EPHA2 (EPH receptor A2)
- RIGI (RNA sensor RIG-I)
- TNN (tenascin N)
- LAMA5 (laminin subunit alpha 5)
- TNR (tenascin R)
- PECAM1
- CYRIB (CYFIP related Rac1 interactor B)
- LAMA4 (laminin subunit alpha 4)
- LMO4 (LIM domain only 4)
- NOTCH1 (notch receptor 1)

Genes annotated directly: involved in, IBA (34):
FGF23 LOC106995404 A0A5F7ZUN3 AMOTL1 RAC3 PLXNA4 FGF1 FGF9 FGF4 TMSB10 FGF18 FGF2 PLXNC1 TMSB4X FGF10 PLXNB2 FGF19 ABI3 FGF6 FGF21 FGF3 RAC1 AMOT FGF20 PLXNB1
A0A5F8A3D7 FGF16 PLXNA1 FGF22 FGF8 FGF5 FGF7 PLXNA3 TMSB15A

Genes annotated directly: involved in, IBA; IEA (4):
DOCK10, PLXNA2, PLXND1, SLK

GO term: regulation of cell migration
Any process that modulates the frequency, rate or extent of cell migration.
Identifier: GO:0030334
Parent terms: is a regulation of cell motility
Regulates: regulates cell migration
Child terms with annotated genes: regulation of leukocyte migration (153); regulation of endothelial cell migration (124); regulation of epithelial cell migration (46); regulation of fibroblast migration (19); regulation of smooth muscle cell migration (26); positive regulation of cell migration (406); negative regulation of cell migration (181); regulation of cell migration involved in somitogenic axis elongation (1); regulation of trophoblast cell migration (13); regulation of wound healing, spreading of epidermal cells (7); regulation of glial cell migration (8); regulation of substrate-dependent cell migration, cell attachment to substrate (2); regulation of cell chemotaxis to fibroblast growth factor (6); regulation of cardiac neural crest cell migration involved in outflow tract morphogenesis (3); regulation of mesenchymal stem cell migration (1); regulation of hematopoietic stem cell migration (2); regulation of metanephric mesenchymal cell migration (4); regulation of neuron migration (25)
